Disease: liver cirrhosis
Species: Danio rerio
Database: Alliance of Genome Resources disease annotations
Description: Liver disease in which the normal microcirculation, the gross vascular anatomy, and the hepatic architecture have been variably destroyed and altered with fibrous septa surrounding regenerated or regenerating parenchymal nodules.
Identifier: DOID:5082
Synonyms: cirrhosis; cirrhosis of liver; hepatic cirrhoses; Hepatic Cirrhosis; Hepatic Fibrosis; liver cirrhoses
Parent terms: is a liver disease; is a Fibrosis
Child terms with annotated genes: Alpers-Huttenlocher syndrome (2); hypermanganesemia with dystonia 1 (1); primary biliary cholangitis (101); alcoholic liver cirrhosis (45)
Evidence codes: IEA electronic annotation; TAS traceable author statement

Associated genes (361):
- abcb11a: implicated via orthology, IEA based on ABCB11 (Hsa)
- abcb11b: implicated via orthology, IEA based on ABCB11 (Hsa)
- abcb4: implicated via orthology, IEA based on ABCB4 (Hsa)
- ace: implicated via orthology, IEA based on ACE (Hsa)
- acta2: marker via orthology, IEA based on Acta2 (Rno)
- acvr2aa: marker via orthology, IEA based on Acvr2a (Rno)
- adamts13: marker via orthology, IEA based on ADAMTS13 (Hsa)
- adar: implicated via orthology, IEA based on ADAR (Hsa)
- adipoqa: marker via orthology, IEA based on ADIPOQ (Hsa)
- adipoqb: marker via orthology, IEA based on ADIPOQ (Hsa)
- admb: marker via orthology, IEA based on Adm (Rno)
- adrb1: marker via orthology, IEA based on Adrb1 (Rno)
- adrb2a: marker via orthology, IEA based on Adrb2 (Rno)
- adrb2b: marker via orthology, IEA based on Adrb2 (Rno)
- adrb3b: marker via orthology, IEA based on Adrb3 (Rno)
- agt: marker via orthology, IEA based on Agt (Rno)
- alad: marker via orthology, IEA based on ALAD (Hsa), Alad (Rno)
- angpt1: marker via orthology, IEA based on Angpt1 (Rno)
- angpt2a: marker via orthology, IEA based on Angpt2 (Rno)
- anp32a: implicated via orthology, IEA based on ANP32A (Hsa)
- anxa1a: marker via orthology, IEA based on Anxa1 (Rno)
- anxa1b: marker via orthology, IEA based on Anxa1 (Rno)
- anxa1c: marker via orthology, IEA based on Anxa1 (Rno)
- anxa1d: marker via orthology, IEA based on Anxa1 (Rno)
- apcs: marker via orthology, IEA based on CRP (Hsa), Crp (Rno)
- apoa1a: implicated via orthology, IEA based on Apoa1 (Rno) | marker via orthology, IEA based on APOA1 (Hsa)
- apoa1b: implicated via orthology, IEA based on Apoa1 (Rno) | marker via orthology, IEA based on APOA1 (Hsa)
- arg2: marker via orthology, IEA based on Arg2 (Rno)
- arrb2a: marker via orthology, IEA based on ARRB2 (Hsa)
- arrb2b: marker via orthology, IEA based on ARRB2 (Hsa), Arrb2 (Rno)
- ass1: marker via orthology, IEA based on Ass1 (Rno)
- axin1: marker via orthology, IEA based on AXIN1 (Hsa)
- azin1a: implicated via orthology, IEA based on AZIN1 (Hsa)
- azin1b: implicated via orthology, IEA based on AZIN1 (Hsa)
- b2m: marker via orthology, IEA based on B2m (Rno)
- bcl2a: marker via orthology, IEA based on Bcl2 (Rno)
- becn1: marker via orthology, IEA based on BECN1 (Hsa)
- birc5a: marker via orthology, IEA based on Birc5 (Rno)
- bmp4: marker via orthology, IEA based on Bmp4 (Rno)
- c5: implicated via orthology, IEA based on C5 (Hsa)
- caspa: marker via orthology, IEA based on Casp12 (Rno)
- caspb: marker via orthology, IEA based on Casp12 (Rno)
- caspbl: marker via orthology, IEA based on Casp12 (Rno)
- ccl35.1: implicated via orthology, IEA based on CCL5 (Hsa)
- ccl35.2: marker via orthology, IEA based on Ccl2 (Rno), Ccl7 (Rno) | implicated via orthology, IEA based on CCL5 (Hsa)
- ccl38.1: implicated via orthology, IEA based on CCL2 (Hsa) | marker via orthology, IEA based on Ccl2 (Rno), Ccl7 (Rno)
- ccl38.6: implicated via orthology, IEA based on CCL2 (Hsa) | marker via orthology, IEA based on Ccl2 (Rno), Ccl7 (Rno)
- ccn2a (cellular communication network factor 2a): implicated via orthology, IEA based on Ccn2 (Rno) | marker via orthology, IEA based on Ccn2 (Rno)
- ccn4a: marker via orthology, IEA based on Ccn4 (Rno)
- ccn4b: marker via orthology, IEA based on Ccn4 (Rno)
- ccnd2a: marker via orthology, IEA based on CCND2 (Hsa)
- ccnd2b: marker via orthology, IEA based on CCND2 (Hsa)
- ccr11.1: marker via orthology, IEA based on CCR1 (Hsa)
- cd28: implicated via orthology, IEA based on CTLA4 (Hsa)
- cd36: marker via orthology, IEA based on CD36 (Hsa)
- cdh1: marker via orthology, IEA based on Cdh1 (Rno)
- cdh28: marker via orthology, IEA based on Cdh1 (Rno)
- cdh31: marker via orthology, IEA based on Cdh1 (Rno)
- cdk2: marker via orthology, IEA based on Cdk2 (Rno)
- cdk4: marker via orthology, IEA based on Cdk4 (Rno)
- cldn1 (claudin 1): marker via orthology, IEA based on CLDN1 (Hsa), Cldn1 (Rno)
- col1a1a: marker via orthology, IEA based on Col1a1 (Rno)
- col1a1b: marker via orthology, IEA based on Col1a1 (Rno)
- col1a2: marker via orthology, IEA based on Col1a2 (Rno)
- col6a2 (collagen, type VI, alpha 2): marker via orthology, IEA based on Col6a2 (Rno)
- cpeb1a: marker via orthology, IEA based on CPEB1 (Hsa)
- cpeb1b (cytoplasmic polyadenylation element binding protein 1b): marker via orthology, IEA based on CPEB1 (Hsa)
- cpeb4a: marker via orthology, IEA based on CPEB4 (Hsa)
- cpeb4b: marker via orthology, IEA based on CPEB4 (Hsa)
- cps1: marker via orthology, IEA based on Cps1 (Rno)
- creb1a: implicated via orthology, IEA based on Creb1 (Rno)
- creb1b: implicated via orthology, IEA based on Creb1 (Rno)
- crp3: marker via orthology, IEA based on CRP (Hsa), Crp (Rno)
- crp4: marker via orthology, IEA based on CRP (Hsa), Crp (Rno)
- crp5: marker via orthology, IEA based on CRP (Hsa)
- crp6: marker via orthology, IEA based on CRP (Hsa), Crp (Rno)
- crp7: marker via orthology, IEA based on CRP (Hsa), Crp (Rno)
- csf1ra: marker via orthology, IEA based on CSF1R (Hsa)
- csf1rb: marker via orthology, IEA based on CSF1R (Hsa)
- cxcl8a (C-X-C motif chemokine ligand 8a): marker via orthology, IEA based on CXCL8 (Hsa)
- cxcl8b.1: marker via orthology, IEA based on CXCL8 (Hsa)
- cxcl8b.3: marker via orthology, IEA based on CXCL8 (Hsa)
- cygb1 (cytoglobin 1): implicated via orthology, IEA based on Cygb (Rno)
- cygb2: implicated via orthology, IEA based on Cygb (Rno)
- cyp3a65: marker via orthology, IEA based on Cyp3a9 (Rno)
- cyp3c1: marker via orthology, IEA based on Cyp3a9 (Rno)
- cyp3c3: marker via orthology, IEA based on Cyp3a9 (Rno)
- cyp3c4: marker via orthology, IEA based on Cyp3a9 (Rno)
- dag1: marker via orthology, IEA based on Dag1 (Rno)
- dbh: marker via orthology, IEA based on Dbh (Rno)
- ddc: marker via orthology, IEA based on Ddc (Rno)
- dnmt1: marker via orthology, IEA based on Dnmt1 (Rno)
- drd4-rs: implicated via orthology, IEA based on DRD4 (Hsa)
- drd4a: implicated via orthology, IEA based on DRD4 (Hsa)
- drd4b: implicated via orthology, IEA based on DRD4 (Hsa)
- dre-mir-152 (microRNA 152): marker via orthology, IEA based on MIR152 (Hsa)
- dre-mir-21-1: marker via orthology, IEA based on MIR21 (Hsa)
- dre-mir-21-2: marker via orthology, IEA based on MIR21 (Hsa)
- ece1: marker via orthology, IEA based on Ece1 (Rno)
- edn1: marker via orthology, IEA based on Edn1 (Rno)
- egfra: marker via orthology, IEA based on EGFR (Hsa)
- egfrb: marker via orthology, IEA based on EGFR (Hsa)
- egr1: marker via orthology, IEA based on Egr1 (Rno)
- elna: marker via orthology, IEA based on Eln (Rno)
- enpp2: marker via orthology, IEA based on Enpp2 (Rno)
- enpp2l: marker via orthology, IEA based on Enpp2 (Rno)
- entpd2a.1: marker via orthology, IEA based on ENTPD2 (Hsa), Entpd2 (Rno)
- entpd2a.2: marker via orthology, IEA based on ENTPD2 (Hsa), Entpd2 (Rno)
- entpd2b: marker via orthology, IEA based on ENTPD2 (Hsa), Entpd2 (Rno)
- epx: implicated via orthology, IEA based on MPO (Hsa)
- eslec: marker via orthology, IEA based on REG3A (Hsa)
- f2: marker via orthology, IEA based on F2 (Hsa)
- f3a: marker via orthology, IEA based on F3 (Hsa) | implicated via orthology, IEA based on F3 (Rno)
- f3b: marker via orthology, IEA based on F3 (Hsa)
- f5: implicated via orthology, IEA based on F5 (Hsa) | marker via orthology, IEA based on F5 (Rno); IEA based on F5 (Hsa)
- fah: implicated via orthology, IEA based on Fah (Rno)
- fas: marker via orthology, IEA based on Fas (Rno)
- fbn1 (fibrillin 1): marker via orthology, IEA based on Fbn1 (Rno)
- fgfr1a: implicated via orthology, IEA based on Fgfr1 (Rno)
- fgfr1b: implicated via orthology, IEA based on Fgfr1 (Rno)
- fgfr4: implicated via orthology, IEA based on FGFR4 (Hsa)
- fgg: marker via orthology, IEA based on Fgg (Rno)
- flt1: marker via orthology, IEA based on Flt1 (Rno)
- focad: implicated, TAS (imb6) PMID:35864190
- foxo1a: marker via orthology, IEA based on Foxo1 (Rno)
- foxo1b: marker via orthology, IEA based on Foxo1 (Rno)
- fubp1: marker via orthology, IEA based on FUBP1 (Hsa)
- gclc: implicated via orthology, IEA based on Gclc (Rno)
- gdf3: marker via orthology, IEA based on GDF1 (Hsa)
- gfap: marker via orthology, IEA based on Gfap (Rno)
- ggt1a: marker via orthology, IEA based on GGT1 (Hsa)
- ggt1b (gamma-glutamyltransferase 1b): marker via orthology, IEA based on GGT1 (Hsa)
- ghra: marker via orthology, IEA based on Ghr (Rno)
- ghrb (growth hormone receptor b): marker via orthology, IEA based on Ghr (Rno)
- gli3: marker via orthology, IEA based on GLI3 (Hsa)
- glula: marker via orthology, IEA based on GLUL (Hsa)
- glulb: marker via orthology, IEA based on GLUL (Hsa)
- golm1: marker via orthology, IEA based on GOLM1 (Hsa)
- gpc3: marker via orthology, IEA based on GPC3 (Hsa)
- gpt: marker via orthology, IEA based on GPT (Hsa); IEA based on Gpt (Rno)
- gsna: marker via orthology, IEA based on Gsn (Rno)
- gsnb: marker via orthology, IEA based on Gsn (Rno)
- gsta.1: implicated via orthology, IEA based on Gsta4 (Rno)
- gstm.1: implicated via orthology, IEA based on GSTM1 (Hsa) | marker via orthology, IEA based on Gstm1 (Rno)
- gstm.2: implicated via orthology, IEA based on GSTM1 (Hsa) | marker via orthology, IEA based on Gstm1 (Rno)
- gstt1a: implicated via orthology, IEA based on GSTT1 (Hsa)
- gstt1b: implicated via orthology, IEA based on GSTT1 (Hsa)
- hbl1: implicated via orthology, IEA based on MBL2 (Hsa)
- hbl2: implicated via orthology, IEA based on MBL2 (Hsa)
- hbl4 (hexose-binding lectin 4): implicated via orthology, IEA based on MBL2 (Hsa)
- hmox1a: implicated via orthology, IEA based on Hmox1 (Rno)
- hnf4a: marker via orthology, IEA based on HNF4A (Hsa)
- hp: marker via orthology, IEA based on HP (Hsa), Hp (Rno)
- hrasa: marker via orthology, IEA based on HRAS (Hsa)
- hrasb: marker via orthology, IEA based on HRAS (Hsa)
- htr2b: marker via orthology, IEA based on Htr2b (Rno)
- icam3: marker via orthology, IEA based on Icam1 (Rno) | implicated via orthology, IEA based on ICAM1 (Hsa)
- ifng1: implicated via orthology, IEA based on IFNG (Hsa)
- ifng1r: implicated via orthology, IEA based on IFNG (Hsa)
- ifnphi2 (interferon phi 2): implicated via orthology, IEA based on IFNA2 (Hsa)
- ifnphi3: implicated via orthology, IEA based on IFNA2 (Hsa)
- igf1: marker via orthology, IEA based on Igf1 (Rno) | implicated via orthology, IEA based on IGF1 (Hsa), Igf1 (Rno)
- igf1ra: implicated via orthology, IEA based on IGF1R (Hsa) | marker via orthology, IEA based on Igf1r (Rno)
- igf1rb: implicated via orthology, IEA based on IGF1R (Hsa) | marker via orthology, IEA based on Igf1r (Rno)
- igf2a (insulin like growth factor 2a): marker via orthology, IEA based on IGF2 (Hsa)
- igf2b: marker via orthology, IEA based on IGF2 (Hsa)
- igfbp7: marker via orthology, IEA based on Igfbp7 (Rno)
- il10: implicated via orthology, IEA based on IL10 (Hsa), Il10 (Rno); IEA based on IL10 (Hsa)
- il17a/f1: marker via orthology, IEA based on Il17a (Rno), Il17f (Rno)
- il17a/f2: marker via orthology, IEA based on Il17a (Rno)
- il17a/f3: marker via orthology, IEA based on Il17a (Rno), Il17f (Rno)
- il17rc: marker via orthology, IEA based on Il17rc (Rno)
- il1b: marker via orthology, IEA based on Il1b (Rno)
- il21 (interleukin 21): marker via orthology, IEA based on IL21 (Hsa)
- il6 (interleukin 6 (interferon, beta 2)): marker via orthology, IEA based on Il6 (Rno)
- irf5: marker via orthology, IEA based on IRF5 (Hsa)
- itgb3a: implicated via orthology, IEA based on ITGB3 (Hsa)
- itgb3b (integrin subunit beta 3b): implicated via orthology, IEA based on ITGB3 (Hsa)
- itgb6: marker via orthology, IEA based on ITGB6 (Hsa) | implicated via orthology, IEA based on Itgb6 (Rno)
- itih3b.1: marker via orthology, IEA based on ITIH4 (Hsa)
- itih3b.2 (inter-alpha-trypsin inhibitor heavy chain 3b, tandem duplicate 2): marker via orthology, IEA based on ITIH4 (Hsa)
- jak2a: marker via orthology, IEA based on JAK2 (Hsa), Jak2 (Rno); IEA based on Jak2 (Rno)
- jak2b: marker via orthology, IEA based on Jak2 (Rno); IEA based on JAK2 (Hsa), Jak2 (Rno)
- kdr: marker via orthology, IEA based on KDR (Hsa)
- krt18a.1: implicated via orthology, IEA based on KRT18 (Hsa) | marker via orthology, IEA based on KRT18 (Hsa); IEA based on Krt18 (Rno)
- krt18a.2: implicated via orthology, IEA based on KRT18 (Hsa) | marker via orthology, IEA based on KRT18 (Hsa)
- krt18b: marker via orthology, IEA based on KRT18 (Hsa); IEA based on Krt18 (Rno) | implicated via orthology, IEA based on KRT18 (Hsa)
- krt5: implicated via orthology, IEA based on KRT8 (Hsa)
- krt8: implicated via orthology, IEA based on KRT8 (Hsa)
- lectin (lectin): marker via orthology, IEA based on REG3A (Hsa)
- lepa: implicated via orthology, IEA based on Lep (Rno)
- lepr: marker via orthology, IEA based on Lepr (Rno)
- lgals3a (galectin 3a): marker via orthology, IEA based on LGALS3 (Hsa), Lgals3 (Rno)
- lgals3b: marker via orthology, IEA based on LGALS3 (Hsa), Lgals3 (Rno)
- lpcat1: marker via orthology, IEA based on Lpcat1 (Rno)
- lpcat2: marker via orthology, IEA based on Lpcat2 (Rno)
- map1lc3a: marker via orthology, IEA based on MAP1LC3A (Hsa)
- mapk1: marker via orthology, IEA based on Mapk1 (Rno)
- mapk3: marker via orthology, IEA based on Mapk3 (Rno)
- mbl2: implicated via orthology, IEA based on MBL2 (Hsa)
- met: marker via orthology, IEA based on Met (Rno)
- mfn2: marker via orthology, IEA based on Mfn2 (Rno)
- mhc1uba: implicated via orthology, IEA based on HFE (Hsa) | marker via orthology, IEA based on AZGP1 (Hsa), Azgp1 (Rno)
- mhc1uma: marker via orthology, IEA based on AZGP1 (Hsa) | implicated via orthology, IEA based on HFE (Hsa)
- mhc1zba: marker via orthology, IEA based on AZGP1 (Hsa) | implicated via orthology, IEA based on HFE (Hsa)
- mhc1zca: marker via orthology, IEA based on AZGP1 (Hsa) | implicated via orthology, IEA based on HFE (Hsa)
- mhc1zda: implicated via orthology, IEA based on HFE (Hsa) | marker via orthology, IEA based on AZGP1 (Hsa)
- mhc1zea: implicated via orthology, IEA based on HFE (Hsa) | marker via orthology, IEA based on AZGP1 (Hsa)
- mhc1zfa: implicated via orthology, IEA based on HFE (Hsa) | marker via orthology, IEA based on AZGP1 (Hsa)
- mhc1zja: implicated via orthology, IEA based on HFE (Hsa) | marker via orthology, IEA based on AZGP1 (Hsa)
- mhc2d8.45b1: implicated via orthology, IEA based on HLA-DQB1 (Hsa), HLA-DRB1 (Hsa)
- mhc2daa: implicated via orthology, IEA based on HLA-DQA1 (Hsa)
- mhc2dab: implicated via orthology, IEA based on HLA-DQB1 (Hsa), HLA-DRB1 (Hsa)
- mhc2dbb: implicated via orthology, IEA based on HLA-DQB1 (Hsa), HLA-DRB1 (Hsa)
- mhc2dcb: implicated via orthology, IEA based on HLA-DQB1 (Hsa), HLA-DRB1 (Hsa)
- mhc2dga: implicated via orthology, IEA based on HLA-DQA1 (Hsa); IEA based on HLA-DPA1 (Hsa)
- mhc2dgb: implicated via orthology, IEA based on HLA-DQB1 (Hsa), HLA-DRB1 (Hsa)
- mif: marker via orthology, IEA based on Mif (Rno)
- mir122: marker via orthology, IEA based on MIR122 (Hsa)
- mir126a: marker via orthology, IEA based on MIR126 (Hsa)
- mir146a: marker via orthology, IEA based on MIR146A (Hsa)
- mir223: marker via orthology, IEA based on MIR223 (Hsa)
- mmp13b: implicated via orthology, IEA based on Mmp13 (Rno)
- mmp2: marker via orthology, IEA based on Mmp2 (Rno)
- mmp30: marker via orthology, IEA based on Mmp3 (Rno)
- mpx: implicated via orthology, IEA based on MPO (Hsa)
- mt-cyb: marker via orthology, IEA based on Mt-cyb (Rno)
- mthfr: implicated via orthology, IEA based on MTHFR (Hsa)
- mtor: marker via orthology, IEA based on Mtor (Rno)
- muc2.1: marker via orthology, IEA based on Muc2 (Rno)
- myca: marker via orthology, IEA based on MYC (Hsa)
- mycb: marker via orthology, IEA based on MYC (Hsa)
- nfe2l2a: implicated via orthology, IEA based on Nfe2l2 (Rno)
- nos2a: marker via orthology, IEA based on Nos2 (Rno)
- nos2b: marker via orthology, IEA based on Nos2 (Rno)
- nppb (natriuretic peptide B): marker via orthology, IEA based on NPPB (Hsa)
- nr1h4: marker via orthology, IEA based on Nr1h4 (Rno)
- ogg1: marker via orthology, IEA based on Ogg1 (Rno)
- parp1: marker via orthology, IEA based on PARP1 (Hsa)
- pdcd10a: marker via orthology, IEA based on PDCD10 (Hsa)
- pdcd10b: marker via orthology, IEA based on PDCD10 (Hsa)
- pdgfba: marker via orthology, IEA based on Pdgfb (Rno)
- pdgfbb: marker via orthology, IEA based on Pdgfb (Rno)
- pdgfd: marker via orthology, IEA based on Pdgfd (Rno)
- pdgfra: implicated via orthology, IEA based on Pdgfra (Rno)
- pdgfrb: implicated via orthology, IEA based on Pdgfrb (Rno)
- pdia3: marker via orthology, IEA based on Pdia3 (Rno); IEA based on PDIA3 (Hsa)
- pdia7: marker via orthology, IEA based on PDIA3 (Hsa)
- pdxka: marker via orthology, IEA based on Pdxk (Rno)
- pdxkb: marker via orthology, IEA based on Pdxk (Rno)
- pecam1a: marker via orthology, IEA based on PECAM1 (Hsa)
- pecam1b: marker via orthology, IEA based on PECAM1 (Hsa)
- pgfa: marker via orthology, IEA based on PGF (Hsa); IEA based on Pgf (Rno)
- pgfb: marker via orthology, IEA based on PGF (Hsa)
- phkg2 (phosphorylase kinase, gamma 2 (testis)): implicated via orthology, IEA based on PHKG2 (Hsa)
- pik3cg: implicated via orthology, IEA based on Pik3cg (Rno)
- pla2g4aa: marker via orthology, IEA based on Pla2g4a (Rno)
- pla2g4ab: marker via orthology, IEA based on Pla2g4a (Rno)
- plaua (plasminogen activator, urokinase a): marker via orthology, IEA based on Plau (Rno) | implicated via orthology, IEA based on PLAU (Hsa), Plau (Rno)
- plaub (plasminogen activator, urokinase b): marker via orthology, IEA based on Plau (Rno) | implicated via orthology, IEA based on PLAU (Hsa), Plau (Rno)
- pnpla3: implicated via orthology, IEA based on PNPLA3 (Hsa)
- pparg: implicated via orthology, IEA based on Pparg (Rno)
- prkn: marker via orthology, IEA based on Prkn (Rno)
- pros1: marker via orthology, IEA based on Pros1 (Rno)
- ptgs2a: implicated via orthology, IEA based on PTGS2 (Hsa)
- ptgs2b: implicated via orthology, IEA based on PTGS2 (Hsa)
- ptk2aa: marker via orthology, IEA based on Ptk2 (Rno)
- ptk2ab: marker via orthology, IEA based on Ptk2 (Rno)
- ptn: marker via orthology, IEA based on Ptn (Rno)
- rad50: implicated via orthology, IEA based on Rad50 (Rno)
- ramp2 (receptor (G protein-coupled) activity modifying protein 2): marker via orthology, IEA based on Ramp2 (Rno)
- rbp4: marker via orthology, IEA based on Rbp4 (Rno); IEA based on RBP4 (Hsa)
- rela: marker via orthology, IEA based on Rela (Rno)
- reln: marker via orthology, IEA based on RELN (Hsa), Reln (Rno)
- rgs2: marker via orthology, IEA based on Rgs2 (Rno)
- rhoaa: marker via orthology, IEA based on Rhoa (Rno)
- rhoab: marker via orthology, IEA based on Rhoa (Rno)
- rhoac: marker via orthology, IEA based on Rhoa (Rno)
- rhoca: marker via orthology, IEA based on Rhoa (Rno)
- rhocb: marker via orthology, IEA based on Rhoa (Rno)
- rida: implicated via orthology, IEA based on Rida (Rno)
- rxraa: implicated via orthology, IEA based on RXRA (Hsa)
- rxrab: implicated via orthology, IEA based on RXRA (Hsa)
- sele: marker via orthology, IEA based on Selp (Rno)
- selp: marker via orthology, IEA based on Selp (Rno)
- serpina1: implicated via orthology, IEA based on SERPINA1 (Hsa)
- serpina1l (serine (or cysteine) proteinase inhibitor, clade A (alpha-1 antiproteinase, antitrypsin), member 1, like): implicated via orthology, IEA based on SERPINA1 (Hsa)
- serpinc1: implicated via orthology, IEA based on SERPINC1 (Hsa)
- serpine1: implicated via orthology, IEA based on SERPINE1 (Hsa)
- serpinh1a: marker via orthology, IEA based on SERPINH1 (Hsa)
- serpinh1b: marker via orthology, IEA based on SERPINH1 (Hsa)
- si:busm1-194e12.8: implicated via orthology, IEA based on HLA-DQA1 (Hsa); IEA based on HLA-DPA1 (Hsa)
- si:cabz01093077.1: marker via orthology, IEA based on CCR1 (Hsa)
- si:ch211-125e6.11 (si:ch211-125e6.11): marker via orthology, IEA based on REG3A (Hsa)
- si:ch211-125e6.14: marker via orthology, IEA based on REG3A (Hsa)
- si:ch211-125e6.5: marker via orthology, IEA based on REG3A (Hsa)
- si:ch211-217a12.1: marker via orthology, IEA based on Gpt (Rno); IEA based on GPT (Hsa)
- si:ch73-208g10.1: marker via orthology, IEA based on Icam1 (Rno)
- si:ch73-236c18.3: marker via orthology, IEA based on GGT1 (Hsa)
- si:ch73-59p9.2: marker via orthology, IEA based on GGT1 (Hsa)
- si:dkey-222h21.12: marker via orthology, IEA based on GGT1 (Hsa)
- si:dkey-222n6.2: implicated via orthology, IEA based on KRT8 (Hsa)
- si:dkey-241l7.2: marker via orthology, IEA based on REG3A (Hsa)
- si:dkey-241l7.3: marker via orthology, IEA based on REG3A (Hsa)
- si:dkey-241l7.4: marker via orthology, IEA based on REG3A (Hsa)
- si:dkey-241l7.5: marker via orthology, IEA based on REG3A (Hsa)
- si:dkey-241l7.6: marker via orthology, IEA based on REG3A (Hsa)
- si:dkey-30c15.12: marker via orthology, IEA based on Cdh1 (Rno)
- skila: marker via orthology, IEA based on Skil (Rno)
- slc6a4a: implicated via orthology, IEA based on SLC6A4 (Hsa)
- slc6a4b: implicated via orthology, IEA based on SLC6A4 (Hsa)
- smad1: marker via orthology, IEA based on Smad1 (Rno)
- smad3a: marker via orthology, IEA based on Smad3 (Rno)
- smad3b: marker via orthology, IEA based on Smad3 (Rno)
- smad4a: marker via orthology, IEA based on Smad4 (Rno)
- smad4b: marker via orthology, IEA based on Smad4 (Rno)
- smad7: marker via orthology, IEA based on SMAD7 (Hsa)
- sod2 (superoxide dismutase 2, mitochondrial): implicated via orthology, IEA based on SOD2 (Hsa)
- spag9a: implicated via orthology, IEA based on SPAG9 (Hsa)
- spag9b: implicated via orthology, IEA based on SPAG9 (Hsa)
- sparc: implicated via orthology, IEA based on Sparc (Rno)
- spint1b: marker via orthology, IEA based on Spint1 (Rno)
- spp1: implicated via orthology, IEA based on Spp1 (Rno)
- stat3: implicated via orthology, IEA based on Stat3 (Rno)
- stat5a: implicated via orthology, IEA based on Stat5a (Rno)
- stat5b: implicated via orthology, IEA based on Stat5a (Rno)
- tert: marker via orthology, IEA based on Tert (Rno)
- tfpia (tissue factor pathway inhibitor a): implicated via orthology, IEA based on TFPI (Hsa)
- tgfb1a (transforming growth factor, beta 1a): marker via orthology, IEA based on TGFB1 (Hsa), Tgfb1 (Rno); IEA based on Tgfb1 (Rno)
- tgfb1b: marker via orthology, IEA based on TGFB1 (Hsa)
- tgfb2: marker via orthology, IEA based on TGFB2 (Hsa)
- tgfbr1a: marker via orthology, IEA based on Tgfbr1 (Rno) | implicated via orthology, IEA based on TGFBR1 (Hsa), Tgfbr1 (Rno)
- tgfbr1b: implicated via orthology, IEA based on TGFBR1 (Hsa), Tgfbr1 (Rno) | marker via orthology, IEA based on Tgfbr1 (Rno)
- tgfbr2a: implicated via orthology, IEA based on Tgfbr2 (Rno)
- tgfbr2b: implicated via orthology, IEA based on Tgfbr2 (Rno)
- th: marker via orthology, IEA based on Th (Rno)
- thbd: marker via orthology, IEA based on Thbd (Rno)
- thpo: marker via orthology, IEA based on THPO (Hsa)
- tlr3: implicated via orthology, IEA based on TLR3 (Hsa)
- tlr4ba: implicated via orthology, IEA based on Tlr4 (Rno) | marker via orthology, IEA based on TLR4 (Hsa), Tlr4 (Rno)
- tnfa (tumor necrosis factor a (TNF superfamily, member 2)): marker via orthology, IEA based on Tnf (Rno); IEA based on TNF (Hsa)
- tnfb (tumor necrosis factor b (TNF superfamily, member 2)): marker via orthology, IEA based on TNF (Hsa)
- tulp3: implicated via orthology, IEA based on TULP3 (Hsa)
- utp4: implicated via orthology, IEA based on UTP4 (Sce)
- vash1: marker via orthology, IEA based on VASH1 (Hsa)
- vcam1b: marker via orthology, IEA based on Vcam1 (Rno)
- vdra: implicated via orthology, IEA based on VDR (Hsa)
- vdrb: implicated via orthology, IEA based on VDR (Hsa)
- vegfaa: marker via orthology, IEA based on VEGFA (Hsa)
- vegfab: marker via orthology, IEA based on VEGFA (Hsa)
- vegfc: marker via orthology, IEA based on VEGFC (Hsa)
- vim: marker via orthology, IEA based on Vim (Rno)
- viml: marker via orthology, IEA based on Vim (Rno)
- vwf: marker via orthology, IEA based on VWF (Hsa), Vwf (Rno)
- wu:fl23c11: marker via orthology, IEA based on Il17rc (Rno)
- xrcc1: implicated via orthology, IEA based on XRCC1 (Hsa)
- zgc:113828: implicated via orthology, IEA based on SERPINA1 (Hsa)
- zgc:123107: implicated via orthology, IEA based on HLA-DQA1 (Hsa); IEA based on HLA-DPA1 (Hsa)
- zgc:158846: implicated via orthology, IEA based on KRT8 (Hsa)
- zgc:172053: marker via orthology, IEA based on REG3A (Hsa)
- zmp:0000001138: marker via orthology, IEA based on B2m (Rno)

Further genes annotated to more specific terms (61):
abca1a, abca1b, abcc2, aldh2.1, aldh2.2, alp3, alpi.1, alpi.2, aqp4, c3a.1, c3a.2, c3a.3, c3a.4, c3a.6, c3b.1, c3b.2, ca2, cahz, cd68, cdkn1a, cnp, cyp2y3, ddr1, ddr2b, dnase1,
fabp2, foxp3a, foxp3b, gabrg2, hamp, hhip, ifnlr1, il10ra, il12a, il12rb1, lbr, lepb, map3k14a, mmp9, msna, nr1d1, nr3c1, nup62l, pde5ab, polg, ppargc1a, ren, rock2a, rps6kb1a, rps6kb1b,
serpinf1, si:zfos-411a11.2, slc30a10, slco1c1, slco1e1, stat4, tg, tlr2, tlr9, zc3h12ab, zmp:0000001127
